Blood Clotting Cascade
Homo sapiens, miEAA, miRPathDB WikiPathways mature

microRNAs (6):
- hsa-miR-204-5p
- hsa-miR-224-5p
- hsa-miR-29a-3p
- hsa-miR-29b-3p
- hsa-miR-29c-3p
- hsa-miR-3191-5p
